negative regulation of neuroblast proliferation (GO:0007406)
Mus musculus, miEAA, GO Annotations indirect mature

microRNAs (48):
- mmu-miR-181a-5p
- mmu-miR-367-3p
- mmu-miR-124-3p
- mmu-miR-149-5p
- mmu-miR-17-5p
- mmu-miR-495-3p
- mmu-miR-30a-5p
- mmu-miR-466m-3p
- mmu-miR-223-3p
- mmu-miR-137-3p
- mmu-miR-466o-3p
- mmu-miR-295-5p
- mmu-miR-30d-5p
- mmu-miR-181b-5p
- mmu-let-7d-5p
- mmu-miR-143-3p
- mmu-miR-466q
- mmu-miR-294-5p
- mmu-miR-92a-3p
- mmu-miR-1897-5p
- mmu-miR-138-5p
- mmu-miR-5101
- mmu-miR-128-3p
- mmu-miR-758-3p
- mmu-miR-206-3p
- mmu-miR-363-3p
- mmu-miR-466i-3p
- mmu-miR-24-3p
- mmu-miR-132-3p
- mmu-miR-452-5p
- mmu-miR-362-3p
- mmu-miR-381-3p
- mmu-miR-466f-3p
- mmu-miR-1a-3p
- mmu-miR-541-5p
- mmu-miR-329-3p
- mmu-miR-32-5p
- mmu-miR-15a-5p
- mmu-miR-29b-2-5p
- mmu-miR-103-3p
- mmu-miR-7a-5p
- mmu-miR-301b-3p
- mmu-miR-25-3p
- mmu-miR-130b-3p
- mmu-miR-92b-3p
- mmu-miR-291a-3p
- mmu-miR-34b-5p
- mmu-miR-9-5p
